Set: SW1353
Species: Homo sapiens
Database: Harmonizome dataset CCLE Cell Line Gene Expression Profiles
Set type: cell line
Association: gene-cell line associations by differential expression of gene across cell lines
Measurement: gene expression by microarray

High expression (211):
CPA4 MAP7D3 SEMA4F SPOCD1 DOK1 CALN1 ADGRG4 LOC100505685 CASQ1 ZIM2 CFAP58 IL36B TDRG1 NLRP5 LOXL3 HSD17B6 MYL2 PINK1 GARIN1B ATG9A CCDC30 ABHD5 SCG5 LRRC3 TKTL1
ROS1 SLC30A3 PAPPA2 TEX11 GOPC NAT16 RNF216 DENND2A FRMD7 NPTXR KSR2 ANKRD13A NFASC ODAPH APCDD1L RALA RPL10 PRUNE2 MYH8 BPIFB4 C1orf94 PASD1 PAWR RNF17 DNASE1L1
LTF CRISPLD2 PDE1C RCVRN FHL1 EIF2AK4 DCBLD1 GABRA3 PEA15 KRT75 PAGE1 SH3BP5L SSX3 SBSN MOSPD1 FAM43B SCN4B MAT1A TENM2 RTL3 CCBE1 SH3BP4 AOX1 OR51B4 NMT2
EXT2 ARMH4 LINC02860 IGSF5 FNDC1 LINC01561 MPP4 PLPP4 KRT34 KCNMA1 GBA3 COL10A1 DIRC3 RAB11FIP5 TMEM255B PRICKLE2 EPG5 KY LOC100507507 KCTD4 MYH2 NME7 TBX15 LOC151760 VSTM4
MMP2 HS3ST2 FGF13 ANKRD52 FOLR3 KCNMB1 GALNT15 TRAM2 GLP2R SYNC SYNJ2 NPR2 LARP6 TEX29 SLC35F4 GAGE1 PSG1 DACT1 ITGA11 BMP1 DNAJB2 FLNC ITGA5 LOC100286925 LOC100507311
CSRP3 ZNF268 FAM9C DYDC2 MID1 KCNJ6 GLIS1 SH2D5 L1CAM SSX5 LMCD1 NLRP8 ARMC9 VIP FMR1NB SMYD3 MAN2B2 FPR1 ANGPTL2 RIC8A DNAH6 NTRK3 FAM124A CYTH3 PTGFR
DAPK3 SLC9A5 SPATA12 ECM2 AMPH SH3BGR ANO2 ATP1A2 RFPL1 SNHG14 CNN1 CREB3L1 FGFRL1 MGAM CCDC126 EEA1 YY2 NDST1 ADAMTS2 PRPS1 COL5A1 STEAP3 FRMPD4 GIT2 TNS1
NABP1 HOXC13 SLC16A2 ABHD4 ST8SIA2 TFE3 PTTG1IP MYCT1 PRSS23 WNT5B ZYX GLT8D2 PNPLA3 MYH9 TRIM58 RAI2 NCAN TMEM132B MEG3 MRGPRX3 LOC100506895 GCSAML PPP2CB GARS1 GLIPR2
SPATA4 BEAN1 MMP19 FHIP2B DDX53 LOC100507487 KLHL21 GABRA5 C3AR1 NPPB PFN2

Low expression (202):
CETP, FGF8, LOC400655, LOC100505870, MRPL21, C3orf36, CCDC83, PAPOLB, TSN, OR2C3, PTPN5, CROCCP3, LINC00309, NAALADL2, IER2, ABCA6, HNRNPH1, C20orf96, TAAR5, ARSG, OTC, LMOD2, MED6, C10orf95, OXGR1,
PCBD1, PKLR, MMP11, ADAMTS20, MYOG, GRIA2, H3C3, IL27, GCM1, TRMT112, DLG2, C10orf55, LYZL4, MYO7A, HECW1-IT1, ACER1, WDR33, PART1, SLCO1A2, SIGLEC5, LINC00612, PLD6, FAM215A, TACR2, DEFA5,
CRX, PLCXD2, RAB26, ELOVL3, WDR49, NUDT16L2P, MOBP, MAP6D1, C5orf63, LOC100286922, LOC284379, CREG2, STAMBP, GPR183, MID1IP1, ZNF749, CNOT8, APRG1, SEMA3G, ACSBG2, SP7, FOXI1, XTBD1, SLC28A2, IL20RA,
BMP5, VPREB1, CARNMT1, LOC100129617, MFNG, AMER2, KIR2DL1, SPON2, ST6GALNAC3, H4C5, CST11, LOC100499489, PFDN5, TNFRSF10A, PDHA2, CALCRL, RPS21, ZNF587, GLIPR1L1, ZFY, SPATA45, FCHO1, NDUFB4, ANP32D, OR7A5,
NPVF, S1PR5, IL23A, SMCO1, NLRP6, LIPI, WDR38, CXCR5, NNAT, SYCE1, NKX2-1-AS1, TP53AIP1, NDUFS3, ZMYND15, ZNF32-AS3, LOC284395, UNC45B, RORB, GPHB5, OR2J3, LENG1, SPAG6, CDC14A, GFI1, CLCA4,
CKB, GRHL2, DIDO1, H2BC8, PLAGL2, TBX6, SPICE1, LOC285740, PAAF1, FABP7, SPIB, STOM, MDS2, ANKRD33, LRTM3, DUOXA2, UBASH3A, PROSER3, AGTR2, EXOSC4, LTAP1, NDUFA2, UPK3B, KCNJ13, INIP,
CP, PTGDR, CCL27, MRPS34, ZNF695, MYH7, XPNPEP2, RHCG, QNG1, CUX2, LOC728084, FBP2, PP12613, C9orf50, PDIK1L, SKP2, DNM1, LIN9, PRKAA1, PALMD, IFNA5, CHCHD10, GCHFR, GCA, RASA2,
ONECUT1, RAG2, MAPT-AS1, ZNF620, HEATR9, ZBTB8B, MRPL55, LOC339666, OCLM, CA8, TIMM17B, TAF8, KCNAB1, EXOSC5, GHRHR, LINC00474, TAF1L, MSL1, CNPY1, RIBC2, NSG2, MORN3, ST7-OT4, EMILIN2, REG3G,
PPTC7, DHX35
